Organism: Mus musculus
Source: miEAA, GO Annotations indirect mature

microRNAs (1):
- mmu-miR-1952

microRNA set: N-acylneuraminate-9-phosphate synthase activity (GO:0047444)
